Organism: Homo sapiens
Source: Enrichr library BioPlex 2017
Set type: proteins that physically interact with the named protein or belong to its complex
Resource: http://bioplex.hms.harvard.edu/

Genes (18):
NT5E, RP2, CA14, VIPR2, CD274, NTRK3, MLST8, VSIG2, CD244, SCN3B, SCN2B, LEFTY1, CD83, LYPD3, DPEP1, NPY2R, PACC1, BSG

Set: MTOR
